# decreased lateral semicircular canal size

Organism: Mus musculus (genes given as human orthologs)
Source: Harmonizome dataset MPO Gene-Phenotype Associations
Set type: phenotype
Association: gene-phenotype associations from phenotyping studies of knockout mice
Measurement: association by various assays depending on phenotype

small size of the lateral long bony tube of the labyrinth that is involved in the sense of balance (Mammalian Phenotype Ontology, MP_0003162)

Genes (7):
- BMP4 (bone morphogenetic protein 4)
- CHD7 (chromodomain helicase DNA binding protein 7)
- DLX5 (distal-less homeobox 5)
- EYA1 (EYA transcriptional coactivator and phosphatase 1)
- FGF10 (fibroblast growth factor 10)
- LRIG3 (leucine rich repeats and immunoglobulin like domains 3)
- ZEB1 (zinc finger E-box binding homeobox 1)

Link: http://www.informatics.jax.org/searches/Phat.cgi?id=MP:0003162
